Rhododendron dauricum: curated Gene Ontology annotations
Source: UniProt-GOA
Evidence codes: IDA direct assay

chalcone biosynthetic process (biological process, GO:0009715)
- CHS (Chalcone synthase): involved in, IDA PMID:27729920

orcinol biosynthetic process (biological process, GO:0046197)
- ORS (Orcinol synthase): involved in, IDA PMID:27729920

identical protein binding (molecular function, GO:0042802)
- ORS: enables, IDA PMID:27729920
- CHS: enables, IDA PMID:27729920

naringenin-chalcone synthase activity (molecular function, GO:0016210)
- CHS: enables, IDA PMID:27729920

protein homodimerization activity (molecular function, GO:0042803)
- ORS: enables, IDA PMID:27729920
- CHS: enables, IDA PMID:27729920
